# renal filtration

Organism: Macaca mulatta
Source: Gene Ontology annotations
Aspect: biological process
Evidence codes: IEA electronic annotation

A renal system process in which fluid circulating through the body is filtered through a barrier system.

Genes annotated directly (1):
- ITGA3 (integrin subunit alpha 3): involved in, IEA

Further genes annotated to more specific terms (11):
- CD34 (CD34 molecule)
- EDNRA (endothelin receptor type A)
- SULF2 (sulfatase 2)
- EDN1 (endothelin 1)
- TBC1D8B (TBC1 domain family member 8B)
- H9H2V9
- MCAM (melanoma cell adhesion molecule)
- MYO1E (myosin IE)
- JCHAIN (joining chain of multimeric IgA and IgM)
- SULF1 (sulfatase 1)
- KIRREL1 (kirre like nephrin family adhesion molecule 1)

Identifier: GO:0097205
Parent terms: is a renal system process
Child terms with annotated genes: glomerular filtration (11)
